Organism: Homo sapiens
Source: Harmonizome dataset GO Biological Process Annotations 2023
Set type: biological process
Association: gene-biological process associations from curated gene annotations
Measurement: association by literature curation

Genes (78):
- EDA2R (ectodysplasin A2 receptor)
- TIRAP (TIR domain containing adaptor protein)
- CCR7 (C-C motif chemokine receptor 7)
- SH3RF1 (SH3 domain containing ring finger 1)
- TPD52L1 (TPD52 like 1)
- TRAF5 (TNF receptor associated factor 5)
- MAP3K10 (mitogen-activated protein kinase kinase kinase 10)
- SEMA3A (semaphorin 3A)
- TRAF4 (TNF receptor associated factor 4)
- UNC5CL (unc-5 family C-terminal like)
- F2RL1 (F2R like trypsin receptor 1)
- HMGB1 (high mobility group box 1)
- MBIP (MAP3K12 binding inhibitory protein 1)
- CCL19 (C-C motif chemokine ligand 19)
- CD27 (CD27 molecule)
- TRAF6 (TNF receptor associated factor 6)
- PJA2 (praja ring finger ubiquitin ligase 2)
- WNT7A (Wnt family member 7A)
- ZNF622 (zinc finger protein 622)
- WNT7B (Wnt family member 7B)
- TAOK2 (TAO kinase 2)
- AGER (advanced glycosylation end-product specific receptor)
- SERPINF2 (serpin family F member 2)
- MAP4K2 (mitogen-activated protein kinase kinase kinase kinase 2)
- XIAP (X-linked inhibitor of apoptosis)
- SH3RF2 (SH3 domain containing ring finger 2)
- MAPKBP1 (mitogen-activated protein kinase binding protein 1)
- WNT16 (Wnt family member 16)
- CCN2 (cellular communication network factor 2)
- EDAR (ectodysplasin A receptor)
- PLCB1 (phospholipase C beta 1)
- TRAF3 (TNF receptor associated factor 3)
- CCL21 (C-C motif chemokine ligand 21)
- MTURN (maturin, neural progenitor differentiation regulator homolog)
- MAP3K11 (mitogen-activated protein kinase kinase kinase 11)
- SH3RF3 (SH3 domain containing ring finger 3)
- PTK2B (protein tyrosine kinase 2 beta)
- LTBR (lymphotoxin beta receptor)
- PYCARD (PYD and CARD domain containing)
- MAP3K5 (mitogen-activated protein kinase kinase kinase 5)
- FGF19 (fibroblast growth factor 19)
- GADD45G (growth arrest and DNA damage inducible gamma)
- TLR9 (toll like receptor 9)
- NOD2 (nucleotide binding oligomerization domain containing 2)
- BIRC7 (baculoviral IAP repeat containing 7)
- FCGR2B (Fc gamma receptor IIb)
- CARD9 (caspase recruitment domain family member 9)
- HIPK2 (homeodomain interacting protein kinase 2)
- RIPK1 (receptor interacting serine/threonine kinase 1)
- ANKRD6 (ankyrin repeat domain 6)
- TRAF1 (TNF receptor associated factor 1)
- NCF1 (neutrophil cytosolic factor 1)
- DAB2IP (DAB2 interacting protein)
- GADD45B (growth arrest and DNA damage inducible beta)
- RASSF2 (Ras association domain family member 2)
- TNFRSF19 (TNF receptor superfamily member 19)
- MINK1 (misshapen like kinase 1)
- HRAS (HRas proto-oncogene, GTPase)
- MFHAS1 (multifunctional ROCO family signaling regulator 1)
- IL1B (interleukin 1 beta)
- FLT4 (fms related receptor tyrosine kinase 4)
- AXIN1 (axin 1)
- GADD45A (growth arrest and DNA damage inducible alpha)
- MMP8 (matrix metallopeptidase 8)
- MAPK8IP1 (mitogen-activated protein kinase 8 interacting protein 1)
- TLR3 (toll like receptor 3)
- SLAMF1 (signaling lymphocytic activation molecule family member 1)
- NAIP (NLR family apoptosis inhibitory protein)
- TAOK3 (TAO kinase 3)
- MAPK8IP3 (mitogen-activated protein kinase 8 interacting protein 3)
- TRAF2 (TNF receptor associated factor 2)
- DUSP19 (dual specificity phosphatase 19)
- TNIK (TRAF2 and NCK interacting kinase)
- APP (amyloid beta precursor protein)
- TAOK1 (TAO kinase 1)
- SDCBP (syndecan binding protein)
- RASGRP1 (RAS guanyl releasing protein 1)
- FZD7 (frizzled class receptor 7)

Gene set: positive regulation of JNK cascade
Any process that activates or increases the frequency, rate or extent of signal transduction mediated by the JNK cascade. (Gene Ontology, GO_0046330)
Link: http://amigo.geneontology.org/amigo/term/GO_0046330
